regulation of T cell mediated immune response to tumor cell
Bos taurus, Gene Ontology annotations

Any process that modulates the frequency, rate, or extent of a T cell mediated immune response to tumor cell.

Identifier: GO:0002840
Synonyms: regulation of T cell mediated immune response to tumour cell; regulation of T lymphocyte mediated immune response to tumor cell; regulation of T-cell mediated immune response to tumor cell; regulation of T-lymphocyte mediated immune response to tumor cell
Parent terms: is a regulation of T cell mediated immunity; is a regulation of immune response to tumor cell
Regulates: regulates T cell mediated immune response to tumor cell
Child terms with annotated genes: negative regulation of T cell mediated immune response to tumor cell (7); positive regulation of T cell mediated immune response to tumor cell (2); regulation of T cell mediated cytotoxicity directed against tumor cell target (1)
Aspect: biological process
Evidence codes: ISS sequence or structural similarity

Genes annotated directly (1):
- HMGB1 (high mobility group box 1): involved in, ISS

Further genes annotated to more specific terms (9):
CD274 FBXO38 IL4I1 LAG3 MAPK3 MR1 PDCD1 UFL1 USP5
